Organism: Homo sapiens
Source: Enrichr library Rare Diseases GeneRIF ARCHS4 Predictions
Set type: genes associated with a disease
Resource: https://www.ncbi.nlm.nih.gov/gene/about-generif

Genes (200):
ACSL1, ADA2, ADAM8, ADCY7, ADGRE2, ADGRE5, ADORA2A, AKNA, ALOX5, AMPD3, AOAH, AP5B1, APBB1IP, APOBR, AQP9, ARAP1, ARHGAP25, ARHGAP27, ARHGAP30, ARHGAP4, ARHGAP45, ARPC1B, ARRB2, BCL3, C3AR1,
C5AR1, CASP4, CCR1, CCR5, CD274, CD4, CD40, CD48, CD53, CD68, CDC42SE1, CORO1A, CSF2RB, CSK, CTSS, CTSZ, CYBA, CYBB, CYTH1, CYTH4, DDX60L, DHX58, DOCK2, DOCK8, DOK3,
DTX3L, EFHD2, EHBP1L1, EHD1, ELF4, ELL, EMILIN2, EPSTI1, EVI2B, FCER1G, FERMT3, FGR, FMNL1, GBP2, GMIP, GNAI2, GPSM3, GRN, HCK, HCLS1, HELZ2, HLA-A, HLA-B, HLA-E, ICAM1,
IL10RA, IL17RA, IL4R, IL6R, IRF1, IRF5, IRF7, ISG20, ITGAX, LAPTM5, LCP1, LCP2, LGALS9, LILRA6, LILRB1, LILRB2, LILRB3, LILRB4, LITAF, LRRC25, LSP1, LYN, MAN2B1, MAPKAPK2, MGAT1,
MOB3A, MOB3C, MPEG1, MX2, MYD88, MYO1F, MYO1G, MYO9B, NADK, NBEAL2, NCF1, NCF1B, NCF1C, NCF2, NCKAP1L, NFKB1, NFKB2, NFKBIE, NINJ1, NLRC5, NOD2, NPL, OAS1, OAS2, OGFR,
OSCAR, PARP10, PARP12, PARP14, PARVG, PIK3AP1, PIK3CD, PIK3R5, PILRA, PLCB2, PLEK, PLEKHO1, PLEKHO2, PPM1M, PPP1R18, PRKCD, PTAFR, PTPN6, RAC2, RAPGEF1, RASSF5, RELB, RHOG, RIN3, RNF149,
RNF19B, RPS6KA1, RUNX3, SBNO2, SECTM1, SH3BP1, SIGLEC1, SIGLEC9, SIPA1, SLC15A3, SLC43A2, SMAP2, SPI1, SQOR, STAT5A, STAT6, STK40, STX11, STXBP2, TAP1, TBXAS1, TCIRG1, TEP1, TFEB, TGFB1,
THEMIS2, TICAM1, TLN1, TLR2, TLR4, TLR8, TMEM127, TMEM140, TNFAIP2, TNFRSF14, TNFRSF1B, TNIP1, TRAF1, TRIM22, TRIM25, TYK2, TYMP, UNC93B1, VASP, VAV1, VSIR, WAS, WIPF1, ZC3H12A, ZNFX1

Set: Immune thrombocytopenia
